Organism: Homo sapiens
Source: Enrichr library Rare Diseases GeneRIF ARCHS4 Predictions
Set type: genes associated with a disease
Resource: https://www.ncbi.nlm.nih.gov/gene/about-generif

Genes (200):
ABCA2, ABCD1, ABHD12, ABR, ACP2, ACP5, ACTN1, ADAM9, ADORA1, AGAP3, APLP2, APOE, ARHGAP31, ARHGEF10L, ARHGEF11, ARHGEF17, ARL8A, ATP6AP1, ATRN, BCL2L2, C1QA, C1QC, CAPG, CAPNS1, CD14,
CD151, CD63, CD68, CD81, CDC42BPB, CDC50A, CEBPB, CENPB, CERCAM, CHMP4B, CHPF, CHPF2, CLCN7, CLIP2, CLPTM1, CNOT12, CREG1, CRTAP, CSRP1, CTIF, CTSA, CTSB, CTSD, CTSL, CTSZ,
CUEDC1, CYFIP1, CYP27A1, DAAM2, DAB2IP, DKK3, DNAJB2, DNAJC5, ENG, EPAS1, EPB41L3, FAM168A, FAM20C, FCGRT, FGF1, FLOT1, FTL, GAA, GAS7, GASK1B, GM2A, GNAI2, GNB1, GNS, GPR107,
GPRC5B, GRINA, GRN, GSN, HEXB, HTRA1, IFI30, IGSF8, IL13RA1, INF2, ITGB5, ITPK1, KIAA0930, KIF1C, LAMB2, LAMP1, LASP1, LHFPL2, LMNA, LRP1, LRP10, LYNX1, MAN2B1, MAP4, MAPKAPK2,
METRNL, MGAT1, MGLL, MINK1, MMP14, MRAS, MRC2, MTSS2, MYO9B, NACC2, NAGLU, NBL1, NCS1, NDRG2, NDST1, NFE2L1, NFIX, NIBAN2, NPC2, NPTN, NUCB1, OGFR, OGFRL1, PCDHGC3, PDXK,
PFKFB3, PI4K2A, PIP5K1C, PKD2L1, PLD3, PLEKHB1, PLEKHM2, PLEKHO2, PLXNB2, PLXND1, PNPLA6, PPARD, PRKACA, PRNP, PSAP, PTGDS, PTTG1IP, PXDC1, RAB5B, RAB5C, RAB7B, RALGDS, RASSF4, RNH1, RP11-295K3.1,
RRAS, RRBP1, RXRA, SCARB2, SDF4, SEC61A1, SIRPA, SLC12A4, SLC15A3, SLC39A7, SNX33, SORBS3, SORT1, SPHK1, SPSB1, SQOR, SQSTM1, TAOK2, TBC1D2, TBC1D9B, TEF, TFE3, TGOLN2, THRA, TIMP2,
TMBIM1, TMEM127, TMEM184B, TMEM63B, TNFRSF1A, TNS3, TOLLIP, TOM1, TOM1L2, TP53INP2, TPCN1, TPD52L2, TPP1, TREM2, TRIM8, TSPAN4, TTYH3, USF2, VSIG4, WBP2, ZBTB4, ZBTB47, ZCCHC24, ZDHHC5, ZER1

Gene list: Hereditary cerebral hemorrhage with amyloidosis
